Organism: Homo sapiens
Source: Harmonizome dataset PFOCR Pathway Figure Associations 2024
Set type: pathway
Association: protein-pathway associations extracted from figures in published literature
Measurement: association by literature curation

Genes (12):
- CDC42 (cell division cycle 42)
- CEBPA (CCAAT enhancer binding protein alpha)
- CTNNB1 (catenin beta 1)
- EGFR (epidermal growth factor receptor)
- JAK1 (Janus kinase 1)
- JAK2 (Janus kinase 2)
- NOTCH1 (notch receptor 1)
- PDK1 (pyruvate dehydrogenase kinase 1)
- PIM1 (Pim-1 proto-oncogene, serine/threonine kinase)
- PLCB1 (phospholipase C beta 1)
- RAC1 (Rac family small GTPase 1)
- RHOA (ras homolog family member A)

Set: PMC3166354__F1
Cellular and Molecular Action of the Mitogenic Protein-Deamidating Toxin from Pasteurella multocida (Pathway Figure Optical Character Recognition, )
Study: PMC3166354
Link: https://pfocr.wikipathways.org/figures/PMC3166354__F1.html
